# SNAPC2 (small nuclear RNA activating complex polypeptide 2)

Organism: Homo sapiens
Source: ChEA3 tissue library, lymphatic
Content: genes co-expressed with the factor in samples of this tissue

Co-expressed genes (300):
ZNF408 CHMP1A JOSD2 EMC6 SPRYD3 DIABLO RPP25L ATG13 CDK2AP2 CARD19 NABP2 IDH3G MLX TMEM11 MRM3 CMC2 TBCB SLC25A11 PDSS2 MCRS1 PSMD8 NDUFAF3 CYB561D2 MPG CARD9
RNASEK SIX3 PLEKHF1 PPOX C20orf96 SWI5 DGCR6L ZDHHC12 NSUN5 PLEKHN1 PSMC5 FBXW9 CDIP1 NUDT16L1 ACOT1 TMEM126A POLR2G BRD7P4 MRPL28 C19orf25 UQCR11 UBAC2 RAE1 AC002398.9 SNRPC
SMIM29 PMS2P7 MED29 GPR108 SLC39A3 RBM42 COMMD7 HINT2 MRPL43 TPMTP1 SH3BGRL3 ISCA2 PUF60 YIF1B PYURF GNG5 YWHAQ WDR83OS URAHP NDUFS8 B3GAT3 MRPS35 ABHD14A FLT3LG NDUFC2
SLC25A35 MOSPD3 SLC35A4 UBL7 PIGU S100A4 PSKH1 HARS1 CYP4F22 COPS4 MIIP PEF1 LIN7B COMMD5 ARSA GLOD4 BACC1 APRT WDR18 ZNF584 HPS1 MRPL58 TAGLN2 EID2B TMEM267
SMAP1 TRIM68 SLC61A1 DHRS7B PSMB1 CASTOR1 NXT1 CUTA POP7 PSMA1 POP4 THAP8 CAPN1 JAGN1 VPS28 ZNHIT2 STRAP PIK3CD COMMD4 HINT1 KATNA1 WDR45 B9D2 RP11-345J4.5 TMEM169
CFL1 NELFE IFI35 BABAM1 TRIAP1 PIGM PERM1 NCBP2AS2 POLR2E LYPLA2 ARAF RBCK1 TMEM222 KXD1 EEFSEC NUDT16L2P RPA2 MRPL45 PMS2P1 PIP4K2C CKLF TM2D2 TALDO1 GLRX2 FDX2
ATP6V0D1 GPR68 CLIC1 CALHM2 ANAPC11 SSR2 FAM50B HADH GS1-124K5.12 CCDC74BP1 SURF2 TBPL1 MIEF2 SKP1 ADPRM MAEA GALE MRPS18B MYD88 METTL26 NHERF1 GON7 FXYD5 PPCDC DAZAP2
PCGF6 WRAP53 TOR1A NDUFA11 EEF1DP3 TEX30 APEH IFNL1 RARG RP4-742C19.12 ACOT8 CLPP AAR2 FAM32A SNX17 HRH4 SDR39U1 CIAO2B SMPD2 TMED9 HAX1 ARL3 CHCHD2 ACTBP1 ZNF524
GSS SSR4 AP2S1 ATP6AP1 UBB RP11-326A19.5 ZNF668 POLR2I JPT1 DCTPP1 SLC26A6 CASP9 DPM2 LSM10 BCKDK TWF2 SAC3D1 POLL PRAF2 MRPL34 SRP19 COPS3 TCEA1P4 IFITM2 BTF3L4P2
TTC31 ACOT7 ST20 ELP5 RLIMP2 TSTD1 TADA3 DHPS TMEM230 RANGRF SNRPB RNPS1 SYS1-DBNDD2 COPZ1 TOMM20P2 BNIP1 MTRNR2L13 FIBP MIF ARPC1B CDPF1 FAM217B OSTM1 PRAM1 RABIF
CHAC2 RASSF7 DDA1 ABITRAM COA3 NDUFAB1 PCMT1 GTF3C5 SLC3A2 SNAPIN EID2 ANKRD34A NDRG3 CD164 RHOG REEP5 RP11-290L1.4 PRDX3 ACOT4 DCAF11 PEX11B GMNN AC068533.7 CHCHD1 MRM1
PIGHP1 PSMG2 COQ10B RP11-104G3.7 MVB12A RPL5P4 PTGER2 TIPE2 CATSPER1 ARPC4 SLC16A3 NDUFB3 QTGAL VKORC1 VN1R2 S100A10 EEF1E1 SEC14L2 RP11-295K3.1 MYL12A CHTF8 LIN37 CAAP1 RP11-599B13.6 UBE2L6
